# regulation of T-helper 1 cell differentiation

Organism: Sus scrofa
Source: Gene Ontology annotations
Aspect: biological process
Evidence codes: IBA biological aspect of ancestor; IEA electronic annotation

Any process that modulates the frequency, rate or extent of T-helper 1 cell differentiation.

Genes annotated directly (1):
- IL27 (interleukin 27): involved in, IBA; IEA

Further genes annotated to more specific terms (2):
- ANXA1 (annexin A1)
- ASCL2 (achaete-scute family bHLH transcription factor 2)

Identifier: GO:0045625
Parent terms: is a regulation of immune effector process; is a regulation of T-helper 1 type immune response; is a regulation of T-helper cell differentiation
Regulates: regulates T-helper 1 cell differentiation
Child terms with annotated genes: negative regulation of T-helper 1 cell differentiation (1); positive regulation of T-helper 1 cell differentiation (1)
